Organism: Drosophila melanogaster
Source: FlyBase gene groups

M1 metallopeptidases (M1P) (17):
- CG11951 (uncharacterized protein)
- CG31233 (uncharacterized protein)
- CG8773 (uncharacterized protein)
- CG3502 (uncharacterized protein)
- CG10602 (uncharacterized protein)
- SP1029 (SP1029)
- CG32473 (uncharacterized protein)
- CG42335 (uncharacterized protein)
- CG31343 (uncharacterized protein)
- Psa (Puromycin sensitive aminopeptidase)
- CG5849 (uncharacterized protein)
- CG46339 (uncharacterized protein)
- CG31445 (uncharacterized protein)
- superdeath (Suppressor of ER stress-induced death)
- CG8774 (uncharacterized protein)
- CG7653 (uncharacterized protein)
- CG31198 (uncharacterized protein)

M1 non-peptidase homologs (M1-NPH) (6):
Taf2, CG2111, CG40470, CG6071, CG9806, CG4467

Gene group: Peptidase family m1 (M1)
Identifier: FBgg0001516
Child terms with annotated genes: M1 metallopeptidases (M1P) (17); M1 non-peptidase homologs (M1-NPH) (6)
